torsion dystonia 1
Xenopus tropicalis, Alliance of Genome Resources disease annotations

A generalized dystomia characterized by autosomal dominant inheritance of dystonia usually presenting initially as focal, typically in the limbs, but often generalizes with age that has material basis in heterozygous mutation in the TOR1A gene on chromosome 9q34.

Identifier: DOID:0060730
Synonyms: dystonia musculorum deformans 1; dystonia musculorum deformans type 1; DYT1; early-onset generalized torsion dystonia; Early-Onset Primary Dystonia; Early onset torsion dystonia
Parent terms: is a autosomal dominant disease; is a Dystonia Musculorum Deformans
Evidence codes: IEA electronic annotation

Associated genes (3):
- tor1b (torsin family 1, member B (torsin B)): implicated via orthology, IEA based on Tor1a (Mmu), ooc-5 (Cel)
- tor2a (torsin family 2, member A): implicated via orthology, IEA based on ooc-5 (Cel)
- tor1a (torsin family 1, member A (torsin A)): implicated via orthology, IEA based on TOR1A (Hsa), Tor1a (Mmu), ooc-5 (Cel)
